Organism: Rattus norvegicus
Source: miEAA, GO Annotations indirect mature

microRNAs (1):
rno-miR-27a-5p

microRNA set: arachidonic acid binding (GO:0050544)
